Gene set: Batten Disease
Species: Homo sapiens
Database: Enrichr library Rare Diseases AutoRIF Gene Lists
Set type: genes associated with a disease
Resource: https://amp.pharm.mssm.edu/geneshot/

Genes (108):
ABO, AGA, AIF1, APC, APOE, APP, ARC, ARSG, ASL, ATP13A2, BAD, BAX, BEST1, BNIP3, C6, CA1, CA2, CA3, CA4, CASP1, CASP3, CASP8, CASP9, CAST, CD14,
CD4, CD68, CDC42, CERS1, CHAT, CLC, CLCN3, CLCN6, CLCN7, CLN3, CLN5, CLN6, CLN8, CNTF, COIL, COMT, CRB1, CSTB, CTNS, CTSD, CTSF, CTSH, DDIT3, DNAJC5, EGFR,
EOMES, EPM2A, ERG, F2, FAS, FGG, FOS, GAL, GFAP, GPR65, GRN, HOOK1, HP, IGF2R, IL4R, KCTD7, KIN, KIT, KY, LAMP1, M6PR, MAL, MALL, MARS1, MECP2,
MFSD8, MTOR, MYC, NAGLU, NES, NPC1, NUCLEOLIN, OSTM1, PGC, POLE, POMC, PPT1, PPT2, PRKN, PSAP, PSEN1, RHO, RPE, SCARB2, SLC1A2, SLC1A3, SMPD1, SPN, SRI, TERT,
TFEB, TG, TNF, TNFSF13B, TOX, TP53, TPP1, UBC
